Gene set: TG(20:3n6/20:3n6/22:6(4Z,7Z,10Z,13Z,16Z,19Z))
Species: Homo sapiens
Database: Harmonizome dataset HMDB Metabolites of Enzymes
Link: http://www.hmdb.ca/metabolites/HMDB53879
Set type: metabolite
Association: protein-metabolite associations by manual literature curation
Measurement: association by literature curation

Genes (34):
- APOA1 (apolipoprotein A1)
- APOA4 (apolipoprotein A4)
- APOA5 (apolipoprotein A5)
- APOB (apolipoprotein B)
- APOC3 (apolipoprotein C3)
- APOE (apolipoprotein E)
- CD36 (CD36 molecule (CD36 blood group))
- CEL (carboxyl ester lipase)
- CES1 (carboxylesterase 1)
- CETP (cholesteryl ester transfer protein)
- CPT1A (carnitine palmitoyltransferase 1A)
- CPT1B (carnitine palmitoyltransferase 1B)
- CPT2 (carnitine palmitoyltransferase 2)
- DGAT1 (diacylglycerol O-acyltransferase 1)
- DGAT2 (diacylglycerol O-acyltransferase 2)
- LIPA (lipase A, lysosomal acid type)
- LIPC (lipase C, hepatic type)
- LIPE (lipase E, hormone sensitive type)
- LIPF (lipase F, gastric type)
- LIPG (lipase G, endothelial type)
- LPL (lipoprotein lipase)
- MGLL (monoglyceride lipase)
- MOGAT1 (monoacylglycerol O-acyltransferase 1)
- MOGAT2 (monoacylglycerol O-acyltransferase 2)
- MOGAT3 (monoacylglycerol O-acyltransferase 3)
- MTTP (microsomal triglyceride transfer protein)
- P4HB (prolyl 4-hydroxylase subunit beta)
- PLB1 (phospholipase B1)
- PNLIP (pancreatic lipase)
- PNLIPRP1 (pancreatic lipase related protein 1)
- PNLIPRP2 (pancreatic lipase related protein 2 (gene/pseudogene))
- PNPLA3 (patatin like domain 3, 1-acylglycerol-3-phosphate O-acyltransferase)
- PNPLA4 (patatin like domain 4, phospholipase and triacylglycerol lipase)
- SLC27A1 (solute carrier family 27 member 1)
